Organism: Homo sapiens
Source: Enrichr library DisGeNET
Set type: genes associated with a disease
Resource: https://www.disgenet.org

Genes (14):
DSG1, DSP, ERVW-1, FECH, GJB1, GJB2, GJB3, GJB6, KANK2, KRT1, LORICRIN, POMP, SNAP29, VDR

Set: Keratoderma
